Set: GOMF_PEPTIDOGLYCAN_BINDING
Species: Homo sapiens
Database: MSigDB 2026.2.Hs, GO molecular function
Description: peptidoglycan binding
Exact source: GO:0042834

Members (16):
- HK1 (hexokinase 1)
- IGHM (immunoglobulin heavy constant mu)
- JCHAIN (joining chain of multimeric IgA and IgM)
- LYSMD3 (LysM domain containing 3)
- NLRP3 (NLR family pyrin domain containing 3)
- NOD1 (nucleotide binding oligomerization domain containing 1)
- NOD2 (nucleotide binding oligomerization domain containing 2)
- PGLYRP1 (peptidoglycan recognition protein 1)
- PGLYRP2 (peptidoglycan recognition protein 2)
- PGLYRP3 (peptidoglycan recognition protein 3)
- PGLYRP4 (peptidoglycan recognition protein 4)
- REG3G (regenerating family member 3 gamma)
- RNASE7 (ribonuclease A family member 7)
- TLR2 (toll like receptor 2)
- TREM2 (triggering receptor expressed on myeloid cells 2)
- ZG16 (zymogen granule protein 16)
